# DDIT3 (DNA damage inducible transcript 3)

Organism: Homo sapiens
Source: ChEA3 tissue library, adipose
Content: genes co-expressed with the factor in samples of this tissue

Co-expressed genes (300):
BOD1 POMP SS18L2 TMEM60 RPL36A RPS12 RPL35A DAD1 PFDN4 IFT43 SF3B6 RPL24 UBE2E1 MRPS21 THOC7 ENOPH1 RPS27A TCEA1 RPS17 RPL27 MED10 C18ORF21 RTRAF ATF4 SSR2
PPP1R7 EIF2S2 RPS23 RPL26 RPS7 BRK1 NEDD8 RPS27 RPL37 TRAPPC3 PFDN5 RHEB SSBP1 SUMO1 ERH SNU13 PSMB4 RPL41 RPL23 RPL39 SWI5 COX7A2L RBIS TOMM7 SARNP
RBX1 YAE1 ESD SMIM30 CDK4 RPL19 RPS24 PSMG2 RP9 EXOSC1 RPL6 RP9P RPF1 EMC7 PSMD13 TOMM6 CDC26 UNC50 RPS13 PSMB7 RPL31 UQCC6 SARS1 ARMCX6 RPL12
RSL24D1 RPL37A RPL30 SNRPE MFF RPS15A UBA52 PDCD5 PARK7 POLR2G RPL36AL IER3IP1 TBCA EIF3H RPS25 COPZ2 PSMB6 TXN DUSP12 STX8 PIN4 COMMD6 RPS29 MRPL51 SMIM20
NDUFS4 DYNLT1 TMEM42 RPL10 LAMTOR5 SRP19 HPF1 ARL3 TMEM9 APEX1 RBMX2 NENF EEF1B2 ATG3 IFTAP PSMA1 SUPT4H1 IFT52 AK6 CDK7 RPL34 COMMD3 BTF3 TXNDC12 EAPP
NELFE MTX2 RNF113A RPL11 BCAS2 UXT NAA20 ATP6V1E1 CKLF TMEM126A KATNA1 LYSET MYL12B TIMM9 HINT1 PSMB1 GNPDA1 PDAP1 SNRPF ATP6V0E1 ATRAID TTC1 ANAPC13 ACTR10 SNRPB2
NR2C2AP NDUFA12 RNF181 TMEM35B POLR2C PDRG1 MRPL33 UQCRB SNRPD3 DNAJC8 FBL BPGM RPF2 TMEM126B FTH1 SEPHS2 PSMA4 ABITRAM GLT8D1 TAF9 TMEM14C HIKESHI CD63 TRMT112 MRPL18
DCTD ILF2 SEC61G PPIH TMA7 TIPRL CGRRF1 RPL7 NDUFA1 NUDT2 EDF1 UFC1 ZFAND2A FAM50A RPL10A MORN2 CBX3 CISD2 UBL5 PSMC1 CFDP1 TMEM242 FUNDC1 NGDN PARL
ATP5PO PHF5A RWDD1 C19orf53 METTL23 RAB32 EIF3I PET100 LAMTOR3 PSMD4 TMEM208 ISCU RPL14 NACA TSEN15 ALG5 POLR2K RPS14 SRP14 DPY30 COPZ1 PSMA3 MYL12A C2orf76 COPS4
TRAPPC2B METTL18 SAT2 BFAR PPP1R8 SPCS1 TRIB3 ATP5F1E BTF3L4 CNIH1 ROM1 NUDT1 DHRS7 VAMP5 PAIP1 MRPL13 SAP18 GTF2A2 PSMC3 NDUFAF2 SEM1 LSM2 SEC61B RPL29 OST4
COX4I1 LTAP1 BLOC1S1 DNAJB9 UBE2E3 PFDN6 LSM3 TRAPPC2L MRPL11 COXFA4 MCEE KARS1 GMPR2 PFDN2 RPS11 CHMP5 C14orf119 FAM32A ATP5MC1 PRKAG1 MANBAL CAMLG ADH5 ARPC3 SPCS2
PSMA6 ELP5 PCMT1 PDZD11 CHCHD4 DCTN3 TCEAL8 RPL35 LY96 STX5 BRF2 PSMC5 SVBP SPG21 WDR83OS RAE1 EIF3M RWDD4 EIF3K DYNLL1 ACTL6A RDH14 SNRPC S100A11 ZCRB1
